Relations of Homo sapiens CLEC7A in MSigDB transcription factor motif sets, through Pathway Commons

CLEC7A has its expression controlled by ETS2; FOXO4; ZEB1.